Organism: Homo sapiens
Source: miEAA, GO Annotations indirect mature

microRNAs (319):
hsa-let-7a-5p, hsa-let-7b-5p, hsa-let-7c-5p, hsa-let-7d-5p, hsa-let-7e-5p, hsa-let-7f-5p, hsa-let-7g-5p, hsa-let-7i-5p, hsa-miR-103a-2-5p, hsa-miR-106a-5p, hsa-miR-106b-5p, hsa-miR-1200, hsa-miR-122-3p, hsa-miR-1229-3p, hsa-miR-1237-5p, hsa-miR-124-3p, hsa-miR-1247-3p, hsa-miR-1249-5p, hsa-miR-1257, hsa-miR-125a-3p, hsa-miR-125b-2-3p, hsa-miR-1262, hsa-miR-1267, hsa-miR-1272, hsa-miR-1273h-5p,
hsa-miR-128-1-5p, hsa-miR-128-2-5p, hsa-miR-1281, hsa-miR-1285-5p, hsa-miR-129-5p, hsa-miR-1292-3p, hsa-miR-1293, hsa-miR-1304-3p, hsa-miR-1321, hsa-miR-133a-3p, hsa-miR-136-3p, hsa-miR-136-5p, hsa-miR-142-3p, hsa-miR-149-3p, hsa-miR-155-5p, hsa-miR-15b-3p, hsa-miR-17-5p, hsa-miR-181a-5p, hsa-miR-181b-5p, hsa-miR-181c-5p, hsa-miR-181d-5p, hsa-miR-1825, hsa-miR-185-5p, hsa-miR-192-3p, hsa-miR-194-3p,
hsa-miR-199a-5p, hsa-miR-199b-5p, hsa-miR-19a-5p, hsa-miR-19b-1-5p, hsa-miR-19b-2-5p, hsa-miR-202-3p, hsa-miR-208a-5p, hsa-miR-208b-5p, hsa-miR-20a-5p, hsa-miR-20b-5p, hsa-miR-216a-5p, hsa-miR-219b-3p, hsa-miR-24-3p, hsa-miR-25-5p, hsa-miR-26b-5p, hsa-miR-27a-5p, hsa-miR-27b-5p, hsa-miR-29b-1-5p, hsa-miR-302a-3p, hsa-miR-302b-3p, hsa-miR-302b-5p, hsa-miR-302c-3p, hsa-miR-302d-3p, hsa-miR-302d-5p, hsa-miR-302e,
hsa-miR-302f, hsa-miR-3065-3p, hsa-miR-3065-5p, hsa-miR-30a-5p, hsa-miR-30b-3p, hsa-miR-30c-1-3p, hsa-miR-30c-2-3p, hsa-miR-3120-3p, hsa-miR-3145-5p, hsa-miR-3148, hsa-miR-3154, hsa-miR-3156-5p, hsa-miR-3157-5p, hsa-miR-3160-3p, hsa-miR-3175, hsa-miR-3185, hsa-miR-3189-3p, hsa-miR-3194-3p, hsa-miR-3194-5p, hsa-miR-3200-3p, hsa-miR-323a-5p, hsa-miR-335-3p, hsa-miR-335-5p, hsa-miR-342-3p, hsa-miR-34a-5p,
hsa-miR-3609, hsa-miR-3612, hsa-miR-3613-3p, hsa-miR-363-5p, hsa-miR-3663-3p, hsa-miR-3664-3p, hsa-miR-3667-3p, hsa-miR-367-5p, hsa-miR-3671, hsa-miR-3672, hsa-miR-3689a-3p, hsa-miR-3689b-3p, hsa-miR-3689c, hsa-miR-3714, hsa-miR-372-3p, hsa-miR-373-3p, hsa-miR-375-3p, hsa-miR-377-5p, hsa-miR-3919, hsa-miR-3925-3p, hsa-miR-3927-3p, hsa-miR-3934-5p, hsa-miR-4267, hsa-miR-4270, hsa-miR-4279,
hsa-miR-4281, hsa-miR-4284, hsa-miR-4292, hsa-miR-4294, hsa-miR-4306, hsa-miR-431-5p, hsa-miR-4312, hsa-miR-4324, hsa-miR-4422, hsa-miR-4423-5p, hsa-miR-4428, hsa-miR-4433a-3p, hsa-miR-4438, hsa-miR-4441, hsa-miR-4445-5p, hsa-miR-4448, hsa-miR-4455, hsa-miR-4457, hsa-miR-4458, hsa-miR-4480, hsa-miR-4483, hsa-miR-4487, hsa-miR-4488, hsa-miR-4500, hsa-miR-4510,
hsa-miR-4524a-3p, hsa-miR-4530, hsa-miR-4533, hsa-miR-455-3p, hsa-miR-4641, hsa-miR-4644, hsa-miR-4650-3p, hsa-miR-4669, hsa-miR-4675, hsa-miR-4682, hsa-miR-4690-3p, hsa-miR-4695-5p, hsa-miR-4697-5p, hsa-miR-4701-3p, hsa-miR-4708-3p, hsa-miR-4710, hsa-miR-4716-3p, hsa-miR-4722-5p, hsa-miR-4723-5p, hsa-miR-4725-5p, hsa-miR-4728-5p, hsa-miR-4739, hsa-miR-4740-3p, hsa-miR-4741, hsa-miR-4747-5p,
hsa-miR-4756-5p, hsa-miR-4762-5p, hsa-miR-4766-5p, hsa-miR-4768-3p, hsa-miR-4772-5p, hsa-miR-4776-3p, hsa-miR-4783-5p, hsa-miR-4796-3p, hsa-miR-483-5p, hsa-miR-488-3p, hsa-miR-495-3p, hsa-miR-5004-3p, hsa-miR-5007-5p, hsa-miR-504-5p, hsa-miR-505-3p, hsa-miR-508-5p, hsa-miR-510-5p, hsa-miR-512-3p, hsa-miR-512-5p, hsa-miR-513b-5p, hsa-miR-515-5p, hsa-miR-5188, hsa-miR-5192, hsa-miR-5193, hsa-miR-5196-5p,
hsa-miR-519a-3p, hsa-miR-519b-3p, hsa-miR-519c-3p, hsa-miR-519d-3p, hsa-miR-519e-5p, hsa-miR-520a-3p, hsa-miR-520b-3p, hsa-miR-520c-3p, hsa-miR-520d-3p, hsa-miR-520e-3p, hsa-miR-526b-3p, hsa-miR-544b, hsa-miR-548ah-5p, hsa-miR-548e-5p, hsa-miR-558, hsa-miR-5681a, hsa-miR-5685, hsa-miR-5688, hsa-miR-5691, hsa-miR-5698, hsa-miR-574-5p, hsa-miR-578, hsa-miR-607, hsa-miR-6086, hsa-miR-6089,
hsa-miR-609, hsa-miR-6124, hsa-miR-6127, hsa-miR-6129, hsa-miR-6130, hsa-miR-6133, hsa-miR-627-3p, hsa-miR-641, hsa-miR-6499-3p, hsa-miR-650, hsa-miR-6501-5p, hsa-miR-6511a-3p, hsa-miR-6511b-3p, hsa-miR-6516-5p, hsa-miR-658, hsa-miR-660-3p, hsa-miR-670-3p, hsa-miR-6728-3p, hsa-miR-6730-5p, hsa-miR-6731-5p, hsa-miR-6734-3p, hsa-miR-6736-3p, hsa-miR-6736-5p, hsa-miR-6741-5p, hsa-miR-6742-3p,
hsa-miR-6745, hsa-miR-6753-5p, hsa-miR-6754-5p, hsa-miR-6756-5p, hsa-miR-6766-5p, hsa-miR-6770-5p, hsa-miR-6772-5p, hsa-miR-6776-5p, hsa-miR-6778-3p, hsa-miR-6779-5p, hsa-miR-6780a-5p, hsa-miR-6781-5p, hsa-miR-6784-3p, hsa-miR-6785-5p, hsa-miR-6788-5p, hsa-miR-6791-3p, hsa-miR-6791-5p, hsa-miR-6794-5p, hsa-miR-6795-5p, hsa-miR-6797-5p, hsa-miR-6804-5p, hsa-miR-6805-3p, hsa-miR-6807-5p, hsa-miR-6808-5p, hsa-miR-6809-5p,
hsa-miR-6813-3p, hsa-miR-6814-5p, hsa-miR-6818-5p, hsa-miR-6819-3p, hsa-miR-6825-5p, hsa-miR-6829-3p, hsa-miR-6831-5p, hsa-miR-6846-5p, hsa-miR-6848-5p, hsa-miR-6862-3p, hsa-miR-6864-3p, hsa-miR-6867-5p, hsa-miR-6870-5p, hsa-miR-6873-5p, hsa-miR-6877-3p, hsa-miR-6878-5p, hsa-miR-6883-5p, hsa-miR-6887-5p, hsa-miR-6888-5p, hsa-miR-6893-5p, hsa-miR-7-5p, hsa-miR-7111-5p, hsa-miR-7113-5p, hsa-miR-7151-3p, hsa-miR-7160-3p,
hsa-miR-7161-3p, hsa-miR-744-3p, hsa-miR-7515, hsa-miR-764, hsa-miR-766-3p, hsa-miR-7855-5p, hsa-miR-7977, hsa-miR-8055, hsa-miR-8057, hsa-miR-8068, hsa-miR-8080, hsa-miR-8085, hsa-miR-887-5p, hsa-miR-924, hsa-miR-92a-3p, hsa-miR-93-5p, hsa-miR-940, hsa-miR-9500, hsa-miR-98-5p

microRNA set: synaptic vesicle fusion to presynaptic active zone membrane (GO:0031629)
